Organism: Homo sapiens
Source: Harmonizome dataset DISEASES Text-mining Gene-Disease Association Evidence Scores 2025
Set type: disease
Association: gene-disease associations from automated text-mining of biomedical literature
Measurement: association by text-mining

Genes (338):
PTH, AIRE, CASR, GCM2, TG, NUDT10, FAM111A, NLRP5, GATA3, TBCE, FGF23, NT5C1B-RDH14, NT5C1B, TBX1, MEN1, PTHLH, PTH1R, ALB, BGLAP, GNA11, TPO, IFNW1, SLC20A2, ADH1A, POMC,
RET, TRPM6, AP2S1, TNFSF11, INS, GNAS, DGCR2, SOST, CDC73, CYP27B1, SLC34A3, CLDN16, KL, CYP24A1, KCNRG, ZNF2, MYORG, IGF1, IL17F, IL22, ATP12A, ATP4A, TSHR, SLC34A1, GC,
PHEX, SOX3, PRL, STX16, C6orf15, CTLA4, TNFRSF11B, EGLN2, ADH4, BRAF, TRPV5, CHD7, TNFRSF25, CD4, EMP1, TGM4, DDC, REN, PAX1, BPIFB1, ACP5, HIRA, CYP2R1, IL17A, ATP11C,
FOXN1, EYA1, KCNJ1, CRKL, HADHA, CKM, CKMT1B, CD8A, CKB, CKMT2, PLPPR4, PTH2R, PDILT, IL6, AVP, ADH1B, PLPPR3, GAD2, BSND, CYP27A1, CNNM2, IFNA1, PTPN22, TBCB, GHRH,
FOXP3, XPR1, CRP, SP100, DEAF1, PTPRN, ALPL, TNFRSF10A, CLDN19, TOR1A, GPT, GP1BB, CLDN14, SLC12A3, GALNT3, IL1B, MAGEB2, SLC12A1, HADHB, DMP1, PAX8, TGM2, PDGFB, EPO, TNF,
DOCK8, PAX9, ACE, CARD9, UFD1, GCG, SLC30A10, NT5C1A, DNAH8, FGF10, FGF8, PTH2, TRPV6, CYP21A2, STAT1, MEPE, POLG, CYP11A1, FOXI3, GAST, FGF7, PAX2, CD274, TXNDC17, COL1A2,
ATP7B, SNTG2, ZFPM2, IFNA2, FGF17, CHGA, CLCNKB, FXYD2, ENPP1, RUNX2, TERT, IFNG, TRH, PDCD1, ESR1, SLC30A8, SNAP29, HBE1, SLC20A1, SPP1, CP, PRKAR1A, FGF3, HOXA3, FGF18,
FGF16, FGF20, FGF22, FGF5, FGF6, IL12RB1, TDRD6, FEZF2, CSH1, HLA-DQA1, PDPN, FGF4, COMT, FGF9, RAPGEF5, IL2, MAFB, PDGFRB, MGP, CLCN5, CSH2, LRBA, GNRH1, QRSL1, GCM1,
GATA2, ZNF74, PIK3C2A, FAM111B, LRP5, IL10, CLEC7A, TAAR1, SST, TBCD, DKK1, CA2, IL1A, BMP4, PRODH, GPRC6A, DGCR6L, TBCA, KCNA3, NOMO3, NOMO2, FGFR1, TGFB1, ARRB2, NOMO1,
CTNNB1, NKX2-1, DGCR6, AMH, HLA-DRB1, TRPM7, ATP6V1B1, SIX1, LEP, F2, IFNA8, ARRB1, GATA1, PCBD1, IFNA4, IFNA17, PXDN, PXDNL, CDKN1B, SOX10, CTSK, IFNA14, IFNA5, SP7, TH,
STAT3, IFNA21, IL17RA, IFNA6, IFNA16, SFRP4, IL17RC, CD80, CYP1A2, LRTOMT, IL36RN, ZNF274, SLC5A5, IFNA10, IFNA7, EGLN1, SCT, IFNA13, SAMD9, DGCR8, SLC34A2, MC2R, HAMP, IARS2, GH2,
ZMYND11, TBX2, CNNM4, LZTR1, NEBL, BACH2, TBCC, NRAS, CDKN2C, CEACAM5, SHH, GH1, GAD1, GATA5, ATP5PO, WAS, GATA6, SPARC, ELN, ALPG, CASP10, MYO7A, CELF2, RAG1, OR5T3,
RRM2B, CD28, DR1, TXNRD2, BMP2, IL7R, IL4, HLA-A, NTRK1, PRKACG, FDPS, RAG2, GNAQ, TPH1, SLC41A1, PRKACA, IL2RA, SELL, PRKACB, USP18, ACE2, SALL1, CYP19A1, KHDC3L, PDE4D,
CTNS, GATA4, VKORC1L1, ALPI, IFIH1, CSF3, PIK3CA, AKT1, SEPSECS, KMT2D, CD40LG, PNKD, MRAP

Set: Hypoparathyroidism
A parathyroid gland disease characterized by decreased function of parathyroid glands with underproduction of parathyroid hormone (PTH), leading to abnormally low ionized calcium levels in the blood. (Human Disease Ontology, DOID_11199)
